Transcription factor: HOXA10 (homeobox A10)
Species: Homo sapiens
Database: ChEA3 tissue library, liver
Content: genes co-expressed with the factor in samples of this tissue

Co-expressed genes (300):
HOXA11, HOXA9, LBX1, RAX, ADAMTS18, APLN, MMRN1, UNCX, SNAPC1, AKAP12, HOXD8, LAMA4, BHLHE23, CCDC140, CRIM1, HOXA6, OLIG2, HOXD3, HSPD1P16, TXNDC5, R3HDM2P1, FEZF1, TINAGL1, PLOD2, PAX3,
HOXA7, LOX, SLC32A1, GLCE, HOXD11, RPS20P31, VWF, ACVRL1, DCHS1, CH17-296N19.1, MMRN2, PNMA2, NEUROG2, EGFL7, EPB41L3, HOXA5, ADGRG6, EPAS1, CAV1, EDN1, PCDH10, GALNT1, IRX4, DNAH11, MYOF,
PTX3, CEP55, CNTNAP3, CRYBG3, NKX6-1, TRPC4, ELAPOR2, RP11-298A10.2, SERPINE1, EFEMP1, EPHA8, MYCT1, RP11-460B17.1, GATA2, PECAM1, EN2, MECOM, BMAL2, PROCR, CYP26C1, SPOCK1, SPACDR, ECSCR, RP11-331F4.4, KBTBD11-OT1,
EHD4, FLT1, MICB, SNRK, RGS5, INSM1, DNAH8, KLHL4, ABCA3, TUBB6, BMP6, CEP170, CDH5, TIE1, NUDCD1, SLC7A11, KSR2, SASH1, SMURF2, PFKP, MCAM, RIC1, MYO5A, HOXB4, PLXNA2,
CAVIN1, TMEM158, BCR, KIAA1549L, SLC6A6, EEF1A1, FGD5, ZNF355P, KCNAB1, RBM17P3, ULBP1, NKX3-2, HOXB7, RP11-460N11.2, LRP8, HOXD10, SLC9C2, RAB8B, SLFN11, VEGFC, ZDHHC13, POFUT4, EMCN, CALCRL, SP9,
SWAP70, CD59, BMX, AFAP1, PTPN14, FOXC1, OR2BH1P, WSCD1, STX6, HTR1B, RELL1, CDYL2, SERPINB2, CCNY, NPTX1, ARHGEF28, ODAD2, CDCP1, IGKV1OR-2, VWFP1, FAM43A, FLNB, CNTNAP3B, TNPO1, FRMPD4,
RP11-382A20.3, CD9, THBS1, KIF20A, ABL2, PPM1F, CTNNAL1, TRIO, RPEP1, NRIP3, SHE, RP11-57K17.1, EBF2, LSM11, FKBP14, RP11-216N14.10, HHIP, AC092664.1, HOXD13, SAP30, FHL2, MYH9, GALNT15, POGLUT3, LUZP1,
TNFRSF10D, SMS, ARSJ, MEGF6, ARHGAP24, AKT3, ADSS2, SNX25, IGF2BP3, ECE1, RP1-99E18.2, RP11-561N12.8, PLXNA4, PREX2, COL13A1, WDFY1, TMF1, PRC1, BCAR1, AC243687.1, GBX2, DIAPH3, BTBD10, BLID, LRRC8C,
MARCHF3, ARHGEF10, METRNL, NXN, MESTP3, MGARP, SLFN12, ATL3, WFDC13, ARHGAP31, AP005901.1, LATS2, LRCH2, RAI14, DESI2, TMPOP1, RP11-1H8.4, CSNK1A1, FLNA, BNIP3P4, OR7E13P, DLG1, KIF5B, MTHFD1L, CT476828.11,
CT476828.22, LOXL2, ANLN, SLC25A24, ERAP2, SPDL1, ESYT2, NLGN1, SHISA8, DHH, SRGN, ULBP2, TEK, RP11-301G23.1, IMPDH1, SOX7, ADAM9, SPATS2, TRIP13, HSPA12B, HJURP, PTDSS1, PTTG1IP, CRISPLD1, PRR11,
TBX1, CCDC190, HCRTR1, ESM1, MEST, SINHCAF, DEPDC1, LHX4, RP11-101E3.5, RECQL, ITGA5, PAM, TPM4, GPR161, STRIP2, MB21D2, FAM107A, KIF23, FAR2, GPR176, PTGFRN, PRSS23, CLEC14A, DDHD2, CTD-2192J16.24,
BACE2, OR7E2P, CD93, PLEKHG4, HYI, TMOD3, CTD-2132H18.3, MARK1, KCNJ12, PHF19, ERCC6L2, SHROOM4, OSBPL10, CALU, IQGAP1, GRIK5, HSPA8, DDX55P1, AC098826.5, ALKBH5, CTC-320C6.1, ACER3, TBC1D12, HOXD9, SLC2A3P2
